autosomal dominant distal hereditary motor neuronopathy 9
Rattus norvegicus, Alliance of Genome Resources disease annotations

An autosomal domiant distal hereditary motor neuronopathy that is characterized by juvenile onset of slowly progressive distal muscle weakness and atrophy affecting both the lower and upper limbs that has material basis in heterozygous mutation in the WARS gene on 14q32.2.

Identifier: DOID:0111212
Synonyms: DHMN9; distal hereditary motor neuronopathy type 9; distal hereditary motor neuronopathy type IX; distal hereditary motor neuropathy type IX; HMN9; HMND9
Parent terms: is a autosomal dominant distal hereditary motor neuronopathy
Evidence codes: IEA electronic annotation

Associated genes (1):
- Wars1 (tryptophanyl-tRNA synthetase 1): implicated via orthology, IEA based on WARS1 (Hsa)
